TMSB10 (Homo sapiens): relations recorded in MSigDB transcription factor motif sets

TMSB10 has its expression controlled by MEF2A; NF1; TCF3; TEAD1.